Gene set: SW48
Species: Homo sapiens
Database: Harmonizome dataset COSMIC Cell Line Gene Mutation Profiles
Set type: cell line
Association: gene-cell line associations by mutation of gene in cell line
Measurement: gene mutation by data aggregation

Genes (2768):
A2ML1, AARS2, AASS, ABCA10, ABCA12, ABCA13, ABCA3, ABCA6, ABCB10, ABCB4, ABCB6, ABCC1, ABCD4, ABCF3, ABHD4, ABI1, ABL2, ABLIM1, ABLIM2, ACACB, ACAD9, ACADVL, ACAN, ACAP1, ACBD3,
ACCS, ACE, ACHE, ACLY, ACO2, ACOT11, ACP2, ACRBP, ACSBG1, ACSF3, ACSL3, ACSM1, ACSM2A, ACSM4, ACTG2, ACTL7B, ACTN1, ACTN4, ACTR3B, ACTRT2, ACTRT3, ACVR1B, ADAM17, ADAM18, ADAM20,
ADAM21, ADAM23, ADAM7, ADAMTS1, ADAMTS10, ADAMTS14, ADAMTS2, ADAMTS3, ADAMTS6, ADAMTS7, ADAMTS9, ADAMTSL1, ADAMTSL4, ADARB1, ADCY1, ADCY2, ADCY4, ADCY6, ADCY7, ADCY8, ADGB, ADGRB1, ADGRE1, ADGRF2P, ADGRF3,
ADGRF5, ADGRG2, ADGRG4, ADGRG7, ADGRL2, ADGRL3, ADGRL4, ADGRV1, ADH1B, ADPRS, ADRA1A, ADRA2A, ADTRP, AFDN, AFF2, AFMID, AGAP1, AGAP3, AGBL1, AGFG2, AGK, AGL, AGO2, AGO4, AHNAK,
AHNAK2, AIRE, AK5, AK7, AK8, AKAP1, AKAP10, AKAP7, AKAP9, AKT2, AKT3, ALAS2, ALCAM, ALG12, ALG6, ALK, ALMS1, ALOX12, ALPK1, ALPL, ALS2, AMBRA1, AMIGO3, AMOTL1, AMOTL2,
AMT, AMY1C, ANAPC1, ANGEL1, ANGPTL7, ANK2, ANK3, ANKFN1, ANKLE2, ANKRD11, ANKRD12, ANKRD17, ANKRD18B, ANKRD20A1, ANKRD20A4P, ANKRD31, ANKRD33, ANKRD50, ANKS1A, ANKS3, ANKS6, ANO1, ANO2, ANO4, ANXA7,
AOX1, AP1B1, AP2A1, AP2A2, AP3S1, APAF1, APBB1, APC, APOB, APOBEC3G, APOBEC4, APOL1, AQP7, ARAF, ARAP2, ARAP3, AREL1, ARFGEF1, ARFRP1, ARHGAP10, ARHGAP12, ARHGAP20, ARHGAP21, ARHGAP23, ARHGAP29,
ARHGAP31, ARHGAP39, ARHGAP44, ARHGEF11, ARHGEF12, ARHGEF19, ARHGEF38, ARID1A, ARID3A, ARL13B, ARL4AP1, ARL4C, ARL6IP6, ARMC2, ARMC6, ARMCX1, ARNT, ARSD, ARSL, ARVCF, ASB17, ASB3, ASB8, ASCC1, ASCC3,
ASCL3, ASIC3, ASPRV1, ASTN2, ASXL3, ATAD2, ATF2, ATF7IP, ATG5, ATG9A, ATL3, ATN1, ATP10A, ATP10D, ATP11C, ATP13A1, ATP13A5, ATP1A1, ATP1A3, ATP2A1, ATP2B3, ATP6V0A4, ATP7A, ATP8A1, ATP8B1,
ATP9B, ATPAF2, ATR, ATRIP, ATRN, ATRX, ATXN10, ATXN3, ATXN3L, AURKB, AVIL, AZGP1, B2M, B4GALNT3, BACE2, BACH2, BAG6, BAHCC1, BANP, BCAP29, BCAS1, BCAT1, BCL11B, BCL2L14, BCL2L15,
BCL7C, BCLAF1, BCO2, BCORL1, BDKRB1, BDKRB2, BDP1, BEND3, BHLHE22, BHMT, BICD2, BICRA, BIN2, BIRC5, BIVM, BLTP2, BLTP3B, BLVRA, BMP2K, BMPR2, BNC1, BOD1L1, BPIFA1, BPNT1, BPTF,
BRCA2, BRCC3, BRD4, BRINP3, BRMS1, BRPF3, BRS3, BRWD1, BRWD3, BSDC1, BTBD19, BTBD3, BTBD7, BTBD8, BTG3, BTK, BTLA, BTN3A1, BUB3, BZW1, BZW2, C1QB, C1QTNF9, C3, C3AR1,
C5, C6, CA9, CABIN1, CACNA1D, CACNA1F, CACNA1G, CACNA1H, CACNA1S, CACNA2D3, CACNG2, CACNG4, CACNG5, CACNG7, CAD, CADM1, CADPS2, CALCOCO2, CALD1, CALHM1, CALHM2, CALHM4, CALML3, CALR3, CAMK2G,
CAMSAP1, CAMSAP2, CAMTA1, CAND1, CAND2, CAPN10, CAPN12, CAPN2, CAPN9, CARD10, CARD11, CARD14, CARMIL3, CARNS1, CASK, CASKIN2, CASP1, CASP8, CASP9, CASS4, CAST, CASZ1, CATSPERB, CATSPERG, CBS,
CC2D2B, CCDC110, CCDC137, CCDC148, CCDC149, CCDC15, CCDC163, CCDC17, CCDC18, CCDC88B, CCL1, CCNA1, CCNB3, CCNF, CCNK, CCNQ, CCNY, CCR1, CCR6, CCR7, CCSAP, CCSER1, CCT8L2, CD163L1, CD1D,
CD200R1, CD276, CD37, CD4, CD5L, CD83, CD93, CDC20, CDC42BPB, CDC50A, CDCA2, CDH10, CDH11, CDH18, CDH22, CDH23, CDH24, CDH26, CDH9, CDHR3, CDK11B, CDK12, CDK20, CDK5R1, CDKL2,
CDKL4, CDS1, CDX2, CEACAM16, CECR2, CELF3, CELSR1, CELSR3, CEMIP, CEMIP2, CENPH, CENPI, CEP135, CEP162, CEP170B, CEP192, CEP350, CEP43, CEP89, CEP95, CERS6, CES5A, CGN, CGREF1, CHD1L,
CHD2, CHD3, CHD5, CHD8, CHD9, CHL1, CHMP6, CHPF2, CHPT1, CHRM1, CHRNA1, CHRNA2, CHRNB3, CHRNG, CHST12, CHST3, CHST5, CHST6, CHST8, CHST9, CHSY3, CHTOP, CIITA, CIP2A, CIT,
CLASP2, CLASRP, CLCA1, CLCN3, CLCN4, CLCNKA, CLDN3, CLEC16A, CLEC17A, CLECL1, CLIP4, CLN5, CLNK, CLPX, CLSPN, CLSTN3, CLTCL1, CMAS, CNGA4, CNGB3, CNKSR1, CNNM2, CNOT2, CNTN3, CNTN5,
CNTN6, CNTNAP1, CNTNAP4, CNTNAP5, CNTROB, COBLL1, COG1, COL18A1, COL1A1, COL22A1, COL23A1, COL24A1, COL25A1, COL28A1, COL4A1, COL4A3, COL4A4, COL4A5, COL5A2, COL5A3, COL6A1, COL6A3, COL6A6, COL7A1, COL9A2,
COPS9, COPZ2, COQ8A, COQ8B, CORIN, CORO2A, COTL1, COX15, CPA5, CPAMD8, CPB2, CPED1, CPNE2, CPNE5, CPOX, CPSF6, CPSF7, CPXCR1, CR2, CRAT, CRB1, CREB5, CRNKL1, CRTAC1, CRTAP,
CRTC3, CRYBA4, CRYBG3, CRYGD, CSE1L, CSF2RB, CSF3R, CSMD1, CSPG5, CSTF2T, CSTF3, CTAG2, CTBS, CTCF, CTNNA1, CTNNA2, CTNNB1, CTNNBL1, CTNND1, CTPS1, CTRC, CTSC, CTSD, CTSK, CTSL,
CTSW, CTSZ, CTTN, CTTNBP2, CUBN, CUL7, CUX1, CWC22, CWH43, CX3CL1, CXCL8, CXCR2, CXXC5, CYLC2, CYP11B2, CYP17A1, CYP1B1, CYP2C8, CYP2E1, CYP2S1, CYP3A5, CYP4V2, CYP8B1, CYRIB, CYSLTR1,
CYTH1, CYTH2, DAB2IP, DAPK1, DAXX, DBNDD2, DBNL, DCAF12L2, DCAF4L1, DCAF5, DCC, DCHS2, DCLK1, DCST2, DCT, DCTD, DCTN1, DCX, DDAH2, DDR1, DDX18, DDX42, DDX46, DDX47, DDX49,
DDX51, DDX59, DDX60L, DEFA6, DELEC1, DENND1B, DENND2A, DENND4A, DENND4C, DENND5A, DENND6B, DEPDC5, DEPDC7, DERL3, DGCR8, DGKB, DGKD, DGKG, DGKZ, DHDDS, DHODH, DHPS, DHRS2, DIAPH1, DIDO1,
DIP2C, DIPK1B, DISC1, DKK3, DLC1, DLG1, DLG2, DLG4, DLG5, DLGAP2, DLL1, DLL3, DLX1, DLX4, DLX5, DLX6, DMBT1, DMD, DMGDH, DMXL1, DNAAF5, DNAH1, DNAH10, DNAH17, DNAH2,
DNAH5, DNAH6, DNAH7, DNAH8, DNAH9, DNAI2, DNAI3, DNAI4, DNAJC16, DNAJC3, DNM2, DNMBP, DNMT3B, DNTTIP2, DOCK1, DOCK10, DOCK11, DOCK3, DOCK4, DOCK6, DOCK8, DOP1A, DOP1B, DOT1L, DPCD,
DPEP1, DPH1, DPP4, DPPA4, DPY19L3, DPYSL3, DRC11, DRC2, DRC5, DSC2, DSCAM, DSCAML1, DSEL, DSP, DSPP, DST, DTX1, DTX4, DUOX1, DUOX2, DUS3L, DUSP18, DUSP26, DUSP5, DUSP8,
DYNC2H1, DYNC2I1, DYNLT4, DYRK2, DYRK3, DZIP1, EAF2, ECE2, ECM1, EDC4, EDN1, EDN3, EDNRB, EEF1DP1, EEF2K, EEF2KMT, EFNA4, EFR3B, EGF, EGFR, EGR4, EHD1, EHMT1, EHMT2, EIF2AK1,
EIF2B1, EIF3B, EIF3E, EIF4E, EIF4ENIF1, EIF4G3, ELAPOR2, ELFN2, ELL2, ELMOD3, ELOA, ELP1, ELP2, EMC1, EML5, EML6, EMP3, EN2, ENGASE, ENO4, ENPP4, ENPP7, ENTHD1, ENTPD4, ENTPD6,
ENTREP1, EP300, EP400, EPB41L1, EPB42, EPG5, EPHA2, EPHA3, EPHA6, EPHA8, EPHB4, EPM2AIP1, EPN2, EPPK1, EPRS1, EPX, ERBB4, ERC1, ERCC2, ERCC5, ERCC6, ESM1, ESRP2, ESRRB, ETV6,
EVC, EVI2B, EVI5, EVPL, EXD2, EXOC3L2, EXOC6, EXOSC1, EXOSC7, EXTL3, EYS, EZH2, F13A1, F13B, F8, FADS1, FADS2, FAF1, FAM107B, FAM111A, FAM120B, FAM124B, FAM151B, FAM161A, FAM162B,
FAM170B, FAM171B, FAM193A, FAM234B, FAM3D, FAM47C, FAM50A, FAM78A, FAM9A, FANCD2, FANCI, FANCM, FARS2, FARSA, FAS, FASN, FAT1, FAT2, FAT3, FAT4, FBN1, FBN3, FBXL13, FBXL7, FBXO10,
FBXO22, FBXO42, FBXO46, FBXO48, FBXO7, FBXW10, FBXW7, FCGBP, FCRL3, FCRL5, FCRLA, FER1L5, FER1L6, FERD3L, FERMT2, FEZ1, FEZF1, FGD5, FGF10, FGFR1, FGL2, FHAD1, FHOD3, FIBIN, FIG4,
FIGLA, FIGNL1, FILIP1, FKTN, FLJ45831, FLNC, FLOT2, FLRT3, FLT1, FMN1, FMNL2, FMO4, FMO6P, FNDC4, FNDC5, FNDC8, FNDC9, FNTB, FOCAD, FOLH1B, FOXC1, FOXD4L1, FOXR1, FPR2, FREM1,
FREM3, FRMD4A, FRMD8, FRMPD1, FRZB, FSD1, FSHB, FSIP2, FSTL1, FTHL17, FUT3, FUT6, FXR1, FYCO1, FYN, FYRD1, FZD3, FZR1, G3BP1, GABRB2, GABRB3, GABRG2, GADD45A, GAGE2D, GALK2,
GALNTL6, GAN, GANAB, GANC, GARIN1B, GARIN4, GARNL3, GAS2, GAS2L3, GBA1LP, GBP1, GCN1, GCNT2, GCSH, GDF6, GET3, GFM1, GFPT1, GFPT2, GFRA2, GFRA3, GGN, GGPS1, GGT1, GHITM,
GHRHR, GHSR, GIGYF1, GIMAP8, GIPC3, GJB6, GJC3, GK2, GLB1, GLB1L3, GLCE, GLDC, GLI1, GLIPR1L2, GLP2R, GLRA4, GLT8D1, GNA15, GNAO1, GNAS, GNAZ, GNB3, GNG7, GNL2, GNMT,
GOLGA3, GOLGA6C, GOLGA6L2, GOLGB1, GON4L, GP6, GPAT3, GPATCH11, GPC5, GPHN, GPI, GPNMB, GPR142, GPR155, GPR158, GPR160, GPR17, GPR179, GPR18, GPR20, GPR32, GPR50, GPRASP1, GPRASP2, GRAMD1B,
GRB10, GRIA3, GRID2IP, GRIK3, GRIN3A, GRIPAP1, GRK2, GRM1, GRM2, GRM6, GSAP, GSDMA, GSTM5, GTF2H2C, GTPBP2, GUCY1A1, GUCY1A2, GXYLT2, GYG1, GZMB, GZMM, H1-1, H1-2, H2AC21, HADHA,
HAL, HAPLN3, HASPIN, HAUS1, HAUS3, HAUS5, HAUS7, HAVCR1, HCFC1, HCN1, HCN2, HCN3, HDAC1, HDAC8, HDGF, HEATR3, HEATR4, HEATR6, HECA, HEMGN, HEPACAM2, HEPHL1, HERC6, HESX1, HHAT,
HIBADH, HIC1, HIVEP1, HIVEP2, HIVEP3, HJV, HKDC1, HLA-B, HLA-C, HM13, HMCN1, HMGB1, HNRNPLL, HNRNPUL1, HOMEZ, HOOK1, HORMAD1, HOXB1, HOXB13, HOXB3, HOXC11, HOXC5, HOXC9, HOXD11, HPDL,
HPGDS, HPR, HPS1, HPSE2, HS3ST6, HS6ST2, HSD17B13, HSD17B2, HSD17B6, HSPG2, HTR1B, HTR1E, HTR3B, HTRA1, HYCC1, HYDIN, IFI16, IFI35, IFNB1, IFRD1, IFRD2, IFT122, IFT140, IFT38, IFT52,
IFT70A, IGDCC4, IGF1R, IGF2R, IGFBP2, IGFBP3, IGHV1OR21-1, IGSF1, IGSF10, IGSF11, IGSF21, IGSF3, IGSF5, IHH, IKZF1, IL12RB2, IL16, IL17RB, IL17RC, IL17REL, IL1RAPL2, IL22RA1, IL26, IL31RA, IL36R,
IL6ST, IL7R, ILDR1, ILK, IMPDH1, INF2, INHA, INMT, INPP4A, INPP5D, INPP5F, INPP5J, INSC, IP6K1, IPO8, IQCN, IQSEC1, IRAG2, IRS1, IRS4, IRX1, IRX3, ISLR2, ITGA10, ITGA2,
ITGA5, ITGA6, ITGAL, ITGAX, ITIH3, ITLN2, ITPR2, ITPR3, ITSN2, IVNS1ABP, JAG1, JAKMIP1, JAKMIP2, JAM2, JAM3, JARID2, JCAD, JMJD7-PLA2G4B, JPT2, JUND, JUP, KALRN, KANK1, KANK2, KANSL3,
KAT2A, KATNAL2, KATNIP, KBTBD12, KBTBD2, KBTBD4, KCMF1, KCNA1, KCNA10, KCNA4, KCNA6, KCNC4, KCND1, KCND2, KCNH2, KCNH5, KCNH8, KCNJ12, KCNJ2, KCNJ9, KCNK1, KCNK10, KCNK13, KCNK9, KCNN2,
KCNQ3, KCNS3, KCNU1, KCTD15, KCTD20, KCTD3, KDM2A, KDM2B, KDM3B, KDM4B, KDM5C, KDM6A, KEL, KIAA0232, KIAA0319, KIAA1210, KIAA1217, KIAA1549, KIAA1614, KIAA1671, KIAA1755, KIF16B, KIF18B, KIF1A, KIF26B,
KIF27, KIF2B, KIF5A, KIF5C, KIF7, KIFC1, KIR2DL4, KIRREL2, KIT, KLC2, KLF10, KLF5, KLHDC10, KLHDC9, KLHL11, KLHL18, KLHL2, KLHL25, KLHL28, KLHL30, KLHL7, KLHL8, KLK2, KLK4, KMT2C,
KMT2D, KNL1, KPNA5, KREMEN1, KRT12, KRT17P1, KRT23, KRT24, KRT27, KRT3, KRT31, KRT35, KRT38, KRT7, KRT74, KRT80, KRT81, KRTAP10-1, KRTAP12-3, KRTAP9-3, KRTAP9-9, L3MBTL4, LAMA1, LAMA2, LAMA5,
LAMB1, LAMB2, LAMB4, LAMC2, LARP1B, LARP4B, LARP6, LARS1, LARS2, LCE2D, LCMT1, LCT, LEAP2, LEMD3, LENG8, LEO1, LGI3, LGR5, LGSN, LHX5, LINGO1, LINGO4, LIPC, LLGL1, LLGL2,
LMF1, LMOD1, LMTK1, LMX1B, LOC342541, LONP1, LONRF2, LOXL2, LOXL4, LPGAT1, LPIN1, LPO, LRBA, LRCH1, LRCH4, LRFN1, LRFN5, LRGUK, LRIT2, LRP1, LRP10, LRP1B, LRP2, LRRC24, LRRC30,
LRRC37A3, LRRC40, LRRC52, LRRC8D, LRRIQ3, LRRIQ4, LRRN3, LSM1, LTB, LTBP1, LTBP2, LTBP3, LTV1, LUZP2, LY6H, LYNX1, LYPD4, LYZL6, LZTR1, MAB21L2, MACF1, MACROH2A2, MAFA, MAFB, MAGEA8,
MAGEB17, MAGEB2, MAGED1, MAGI1, MAGI2, MALAT1, MAMSTR, MAN2A1, MAOA, MAP1S, MAP2, MAP2K1, MAP2K3, MAP2K7, MAP3K13, MAP3K15, MAP3K19, MAP3K20, MAP3K6, MAP3K8, MAPK10, MAPK15, MAPK4, MAPK8IP2, MAPK8IP3,
MARCHF1, MARCHF4, MARCHF9, MARVELD2, MAST1, MASTL, MATN2, MATN3, MBOAT2, MBTPS1, MC1R, MC5R, MCAT, MCF2L2, MCM2, MCM3, MCM6, MCM7, MCOLN1, MCRS1, MCTP1, MCUR1, MDH1, MDH1B, MDN1,
MECR, MED12, MED12L, MED13L, MEF2A, MEFV, MELTF, MEP1A, MERTK, METTL6, MGA, MGAM, MGAT4C, MGMT, MIA2, MIA3, MICAL2, MINDY4, MIPOL1, MKI67, MKKS, MKNK2, MKRN1, MLH3, MLPH,
MMP12, MMP14, MMP19, MMP24, MMRN2, MMUT, MN1, MNX1, MOGS, MORC1, MORC2, MORC4, MORF4L1, MOV10, MOV10L1, MPDZ, MPP4, MPZ, MRC2, MRGPRX1, MRGPRX3, MRM1, MRM3, MRO, MROH2B,
MROH7, MRPL12, MRPL19, MRPL28, MRPL46, MRPS30, MRPS35, MRPS9, MRRF, MS4A10, MS4A14, MS4A15, MSH2, MSH6, MSLN, MSLNL, MSRB2, MST1, MST1R, MTCH2, MTCL2, MTF1, MTF2, MTMR1, MTMR7,
MTOR, MTRF1, MTUS1, MUC12, MUC16, MUC17, MUC2, MUC4, MUC5AC, MUC5B, MUC6, MUCL1, MXD3, MYBBP1A, MYBPC3, MYCBP2, MYH10, MYH11, MYH14, MYH15, MYH8, MYL7, MYLIP, MYLK, MYO10,
MYO15A, MYO16, MYO1B, MYO5A, MYO9A, MYO9B, MYOF, MYOM1, MYOM2, MYOZ2, MYT1L, N4BP1, NAALADL2, NAB2, NACC1, NADK2, NADSYN1, NANOGP1, NAP1L1, NAP1L3, NAPA, NAPEPLD, NARF, NAT10, NAV1,
NBL1, NBPF14, NCAN, NCAPD2, NCAPH2, NCCRP1, NCEH1, NCK2, NCKAP1L, NCOA1, NCOA2, NCOA6, NCOR1, NCOR2, NDEL1, NDN, NDST4, NDUFB11, NDUFB4, NDUFV3, NEB, NECTIN4, NEDD1, NEFM, NEK1,
NEK8, NELFCD, NEMF, NEO1, NES, NEURL1, NEURL2, NEUROG3, NFAM1, NFASC, NFATC2, NFATC2IP, NFE2L2, NFIB, NFKB1, NGF, NHS, NHSL1, NIBAN1, NIBAN2, NID1, NIPAL1, NKX2-2, NKX3-1, NLRC3,
NLRP12, NLRP4, NLRP7, NMRK1, NMUR1, NOAZFP, NOC3L, NOG, NOL10, NOL7, NOP14, NOS2, NOSIP, NOTCH1, NOTCH2, NOTCH3, NPAS1, NPC1, NPC1L1, NPHP1, NPHP4, NPM2, NPY1R, NPY5R, NR1D2,
NR1H4, NR2C1, NR4A1, NR4A3, NR5A2, NRAP, NRBF2, NRCAM, NRG1, NRG3, NRIP1, NRROS, NRSN1, NRXN3, NSD2, NSD3, NT5C1B, NT5DC2, NTF4, NTMT1, NTN4, NTRK1, NUMA1, NUP188, NUP205,
NUP210, NUP210L, NUP214, NUP98, NUTM2F, NWD1, NYNRIN, OBSCN, OCRL, ODAD1, ODAD2, OFCC1, OGFOD2, OGN, OLFM3, OLFML1, OPA1, OPCML, OPN3, OPN4, OR10G4, OR10G7, OR10H2, OR10H5, OR10J1,
OR13C5, OR13F1, OR13G1, OR1D2, OR1F1, OR1N2, OR1S1, OR2A4, OR2L1P, OR2L8, OR2T6, OR2V2, OR3A2, OR4A16, OR4F15, OR4K13, OR51F2, OR51L1, OR51S1, OR52I1, OR52I2, OR5D13, OR5K2, OR5L2, OR5T1,
OR6B1, OR7G1, OR8D4, OR8H1, OR8K1, OR9I1, ORC1, ORC2, OSBPL3, OSMR, OSR1, OTOL1, OTOP1, OTUD7A, OVGP1, OXCT2, P2RX1, P2RX2, PABPC4, PAFAH1B1, PAK5, PALB2, PALS1, PAMR1, PANK4,
PANX2, PAPOLG, PAPPA2, PAPSS1, PAQR5, PAQR8, PARM1, PARP1, PARP14, PARP16, PARP6, PARVG, PATJ, PAXIP1, PBX1, PC, PCDH1, PCDH10, PCDH11X, PCDH12, PCDH15, PCDH17, PCDH18, PCDH19, PCDHA13,
PCDHA2, PCDHA7, PCDHAC2, PCDHB10, PCDHB15, PCDHB7, PCDHB8, PCDHG@, PCDHGA11, PCDHGA2, PCDHGB2, PCDHGB3, PCDHGB4, PCDHGC5, PCED1A, PCF11, PCK1, PCK2, PCLO, PCM1, PCNT, PCNX3, PCP2, PCSK2, PCSK5,
PCTP, PDCD1, PDCD11, PDCD2L, PDCD6IP, PDE11A, PDE3B, PDE4D, PDE4DIP, PDE5A, PDGFA, PDGFRA, PDHA1, PDK1, PDLIM3, PDP1, PDPR, PDRG1, PDSS1, PDZD4, PDZD8, PELI1, PELI3, PEPD, PER1,
PEX11A, PEX5, PFKP, PGAP1, PHF2, PHF20L1, PHF21B, PI16, PI4K2B, PIGO, PIGZ, PIH1D1, PIK3C2A, PIK3C2B, PIK3CA, PIK3CG, PIK3R5, PIKFYVE, PIP4P1, PIP5K1B, PITPNC1, PITPNM3, PITX2, PIWIL3, PJA1,
PKD1, PKD1L1, PKD1L3, PKD2L2, PKHD1, PKN3, PLA2G4C, PLA2G4E, PLA2G4F, PLA2G6, PLA2R1, PLB1, PLCD1, PLCG2, PLCH1, PLCL1, PLCXD2, PLCZ1, PLD3, PLEKHA5, PLEKHA6, PLEKHG2, PLEKHH2, PLEKHM1, PLEKHM2,
PLEKHN1, PLEKHO1, PLPP3, PLSCR5, PLXNA2, PLXNA3, PLXNB1, PMFBP1, PMM2, PNLDC1, PNLIP, PNLIPRP1, PNO1, PNPLA1, PNPLA7, PNPLA8, POC5, POFUT3, POLG, POLK, POLM, POLN, POLQ, POLR1A, POLR2A,
POLR2C, POLR3B, POLR3E, POM121, POM121L12, POMT1, POPDC2, POU4F2, POU6F2, PPEF2, PPFIA1, PPFIA3, PPFIBP1, PPL, PPM1E, PPM1F, PPM1L, PPME1, PPP1CA, PPP1R12B, PPP1R12C, PPP1R16B, PPP1R1C, PPP1R26, PPP1R9A,
PPP2R2C, PPP3CB, PPP4R2, PPP4R3B, PPP4R4, PPP6R2, PRAMEF6, PRDM10, PRDM7, PREX2, PRICKLE2, PRICKLE4, PRKAB1, PRKACG, PRKAR2B, PRKCA, PRKCD, PRKCE, PRKCH, PRKCI, PRKD2, PRKDC, PRMT2, PROC, PRODH2,
PROKR2, PROM1, PROP1, PRORP, PRPS2, PRR11, PRR12, PRR14, PRR14L, PRR5-ARHGAP8, PRRC2A, PRRC2B, PRRC2C, PRSS22, PRSS38, PRSS50, PRTG, PRUNE1, PRUNE2, PSD, PSD4, PSG8, PSG9, PSMA2, PSMB6,
PSMC1, PSMC2, PSMD1, PSMD11, PSMD2, PSMD6, PSPH, PTCH1, PTCH2, PTGER3, PTGFRN, PTH1R, PTK6, PTPDC1, PTPN11, PTPN12, PTPN13, PTPN14, PTPN23, PTPN6, PTPRA, PTPRE, PTPRF, PTPRK, PTPRM,
PTPRT, PTPRU, PTPRZ1, PTX4, PUF60, PUM1, PUM2, PUS7, PWP2, PXDN, PXDNL, PXN, PYDC1, QARS, QDPR, QKI, QPRT, QSER1, RAB11FIP4, RAB19, RAB33A, RAB40A, RAB6C, RABL2A, RAC3,
RAD17, RAD23A, RAD51D, RAD54L, RADIL, RAG1, RALGAPA1, RALGAPA2, RALYL, RANBP2, RAPGEF1, RASA2, RASGRF1, RASGRF2, RASSF4, RAX, RBBP4, RBBP9, RBM10, RBM12, RBM14, RBM15, RBM15B, RBM19, RBM20,
RBM3, RBM6, RBP2, RBP3, RBSN, RCAN2, RCAN3, RCN2, RCVRN, RECK, RECQL4, RECQL5, REL, RELB, RELN, REP15, REPS2, RET, RETNLB, RETSAT, RFPL1, RFT1, RFWD3, RFX2, RFX5,
RFX6, RFX7, RGS16, RGS3, RHOBTB2, RHOXF2, RIC8B, RICTOR, RIMBP2, RIMS1, RING1, RIPK2, RIPK4, RMND5B, RNASEH2A, RNF103, RNF13, RNF150, RNF19A, RNF2, RNF213, RNF220, RNF43, RNPEP, ROBO1,
ROBO2, ROBO3, ROBO4, ROCK1, ROS1, RP1, RP1L1, RPE, RPGR, RPL21P44, RPL22, RPL26L1, RPL34, RPRD2, RPS6, RPS6KA3, RPSA, RPTOR, RPUSD2, RRAGA, RRBP1, RRP12, RSPH10B2, RTEL1, RTL8C,
RTP1, RTTN, RUNX2, RXFP3, RYR1, RYR2, RYR3, S100A3, S1PR2, SAAL1, SACK1H, SALL1, SAMD4A, SAMD4B, SARAF, SART1, SASH1, SASS6, SAXO2, SCAF1, SCAF4, SCAND3, SCAPER, SCARF1, SCD5,
SCLT1, SCMH1, SCML4, SCN10A, SCN1A, SCN1B, SCN2A, SCN3A, SCN4A, SCN5A, SCN9A, SCNN1G, SCO2, SCP2, SCUBE1, SCUBE2, SDK1, SDK2, SEC14L3, SEC24B, SEC24C, SEC24D, SELENON, SEM1, SEMA3B,
SEMA3C, SEMA3E, SEMA4A, SEMA4F, SEMA6A, SEMA6C, SEMA6D, SEPSECS, SEPTIN11, SEPTIN4, SERF2, SERINC1, SERP2, SERPINA10, SERPINA9, SERPINB2, SERPINF1, SERTAD2, SESN1, SETD2, SETD5, SETDB2, SEZ6L, SFI1, SFMBT1,
SFT2D2, SFXN2, SGCD, SGIP1, SGPP2, SGTA, SH2B1, SH2D4B, SH2D7, SH3BP1, SH3GL3, SH3RF3, SHPK, SHQ1, SIGIRR, SIK1, SIK3, SIM1, SINHCAF, SIPA1, SIRT4, SIX5, SKA3, SKAP1, SLC11A1,
SLC16A12, SLC16A13, SLC16A14, SLC16A2, SLC17A2, SLC18A3, SLC1A7, SLC22A11, SLC22A14, SLC22A23, SLC22A24, SLC22A6, SLC23A2, SLC25A12, SLC25A13, SLC25A35, SLC25A45, SLC26A2, SLC26A3, SLC26A6, SLC26A7, SLC27A4, SLC2A5, SLC34A2, SLC35A2,
SLC35D2, SLC35F4, SLC35G1, SLC37A1, SLC44A1, SLC44A4, SLC45A1, SLC4A3, SLC4A9, SLC5A1, SLC5A2, SLC5A4, SLC5A5, SLC5A9, SLC66A3, SLC6A1, SLC6A2, SLC6A6, SLC6A7, SLC71A1, SLC7A10, SLC7A3, SLC7A6OS, SLC8A1, SLC9A1,
SLC9A2, SLC9A4, SLC9A6, SLCO1B1, SLCO2A1, SLCO4C1, SLFN13, SLFNL1, SLITRK5, SLX4, SMC1A, SMC1B, SMC2, SMG1, SMN1, SMPD4, SMS, SMURF1, SNAI3, SNAP91, SNAPC1, SNAPC2, SNAPC4, SNCAIP, SND1,
SNPH, SNRK, SNRNP200, SNRNP70, SNRPEP2, SNX13, SNX32, SNX5, SON, SORBS2, SORCS2, SORCS3, SP1, SP3, SPAG17, SPAG6, SPARC, SPARCL1, SPATA31D1, SPATA31D4, SPATS1, SPEF2, SPEN, SPG7, SPHKAP,
SPIN1, SPIRE2, SPMAP2, SPN, SPOCD1, SPOCK2, SPON1, SPP1, SPRR1A, SPTBN1, SPTBN2, SPTY2D1, SRA1, SRBD1, SRCAP, SREBF1, SRFBP1, SRGAP3, SRP9P1, SRPK2, SRPX2, SRSF1, SRSF5, SSBP4, SSH2,
SSH3, SSTR3, SSU72, SSX7, ST14, ST18, ST3GAL4, ST8SIA2, ST8SIA3, STAB1, STAC3, STAR, STARD13, STAT3, STATH, STEAP4, STIL, STING1, STK10, STK40, STON1, STON1-GTF2A1L, STON2, STPG1, STRAP,
STX7, SULF1, SULT1B1, SULT2A1, SULT4A1, SUPT6H, SUSD1, SUSD5, SUZ12, SYBU, SYCP1, SYN2, SYNE1, SYNE2, SYNJ2, SYPL2, SYT17, SYT8, SYTL1, SYTL3, SYTL5, SZT2, TAB3, TACC2, TACR3,
TADA3, TAF11, TAF3, TAFA2, TAOK3, TAS2R10, TAS2R30, TAT, TBATA, TBC1D14, TBC1D16, TBC1D19, TBC1D22B, TBC1D25, TBC1D29P, TBC1D2B, TBC1D4, TBC1D5, TBC1D9, TBCCD1, TBCD, TBCEL, TBR1, TBX15, TBX21,
TCF20, TCF7L2, TCHH, TCHP, TCP10L, TCP10L2, TDG, TDRD1, TDRD5, TEAD1, TECPR2, TECTA, TENM1, TENM2, TENM4, TENT5B, TERB1, TET1, TET2, TEX13A, TEX2, TEX9, TF, TFAP2B, TFAP2C,
TFAP4, TFEC, TFRC, TG, TGFBI, TGM7, TGOLN2, TGS1, THADA, THAP9, THBS2, THEMIS, THNSL1, THOP1, THRB, THSD7A, THSD7B, TIAM2, TICAM1, TIGD3, TIMM22, TIMM9, TIMP3, TIPE1, TIPIN,
TKTL1, TKTL2, TLL2, TLN1, TLN2, TLR1, TM4SF1, TM4SF4, TM6SF1, TM9SF1, TMC3, TMCC3, TMCO5A, TMCO6, TMEM100, TMEM106C, TMEM117, TMEM120B, TMEM131, TMEM131L, TMEM132A, TMEM132B, TMEM132D, TMEM145, TMEM150A,
TMEM167A, TMEM168, TMEM177, TMEM209, TMEM217, TMEM63C, TMIGD2, TMPRSS13, TMX2, TNFAIP3, TNFSF13B, TNIK, TNK2, TNKS, TNPO3, TNR, TNRC18, TNRC6A, TNRC6B, TNS2, TNS3, TNXB, TOGARAM1, TOGARAM2, TOP1,
TOPBP1, TOX, TP53BP1, TPH1, TPRG1, TRA2A, TRAIP, TRAK1, TRANK1, TRAPPC6B, TRDMT1, TRHDE, TRIB2, TRIM11, TRIM15, TRIM17, TRIM34, TRIM35, TRIM40, TRIM49B, TRIM49C, TRIM59, TRIM6-TRIM34, TRIM73, TRIO,
TRIOBP, TRIP10, TRMT11, TRMT44, TRMT5, TRMT6, TRMT61A, TRPC4, TRPC7, TRPM1, TRPM7, TRPV2, TRRAP, TSC1, TSEN15, TSGA10, TSHZ2, TSLIG3C, TSNAX, TSPAN18, TSPOAP1, TSPYL2, TSPYL4, TSSK1B, TSSK6,
TTC28, TTF1, TTF2, TTLL4, TTN, TUBA3E, TUBAL3, TUBB2B, TUBGCP5, TULP2, TVP23A, TXLNB, TYW1, U2SURP, UBA2, UBAP2, UBAP2L, UBE2J2, UBE2NL, UBE2Q1, UBE2SP2, UBQLN3, UBR1, UBR2, UBR3,
UBR4, UBR5, UBTF, UBXN8, UGGT1, UGP2, UGT1A4, UGT1A5, UGT2B10, UGT2B15, UGT2B28, UGT2B7, ULK2, UNC13A, UNC13B, UNC13D, UNC5C, UNC5D, UNC79, UNG, UNKL, UPB1, UPP1, UROC1, USE1,
USH2A, USP1, USP11, USP15, USP19, USP2, USP20, USP24, USP28, USP31, USP34, USP35, USP36, USP42, USP54, USP6NL, USP7, USP9X, UTP20, VAMP1, VAMP5, VAMP8, VANGL2, VAPA, VARS1,
VARS2, VCAN, VCX3B, VEPH1, VEZT, VGLL4, VIM, VIPAS39, VIPR2, VN1R1, VPS13B, VPS13D, VPS26C, VRK3, VRTN, VSIG4, VTI1B, VWA3A, VWA5B1, VWA5B2, VWF, WAPL, WBP4, WDR11, WDR20,
WDR24, WDR27, WDR33, WDR4, WDR48, WDR49, WDR55, WDR59, WDR82, WDR88, WEE1, WFIKKN1, WFIKKN2, WFS1, WIF1, WIPF1, WIZ, WNK1, WNK4, WNT5A, WNT8A, WRNIP1, WSCD2, WWC1, WWOX,
XAF1, XCR1, XIRP1, XIRP2, XKR3, XKR4, XKR5, XKR7, XPA, XPNPEP2, XRN1, XRN2, XYLT1, XYLT2, YARS1, YIPF2, YIPF7, YLPM1, YTHDC2, YWHAB, ZBP1, ZBTB1, ZBTB20, ZBTB37, ZBTB40,
ZBTB43, ZBTB44, ZBTB7A, ZBTB7B, ZC3H12C, ZC3H13, ZC3H4, ZC3HAV1, ZCCHC12, ZDBF2, ZDHHC16, ZDHHC19, ZDHHC22, ZDHHC4, ZEB1, ZEB2, ZFAT, ZFHX3, ZFHX4, ZFYVE1, ZIC1, ZMAT1, ZMIZ1, ZMYND10, ZMYND15,
ZNF106, ZNF133, ZNF142, ZNF175, ZNF224, ZNF23, ZNF233, ZNF25, ZNF251, ZNF254, ZNF257, ZNF264, ZNF274, ZNF280C, ZNF287, ZNF292, ZNF317, ZNF346, ZNF347, ZNF354A, ZNF37A, ZNF382, ZNF395, ZNF41, ZNF415,
ZNF417, ZNF423, ZNF432, ZNF438, ZNF449, ZNF451, ZNF462, ZNF468, ZNF487, ZNF493, ZNF501, ZNF507, ZNF512B, ZNF529, ZNF530, ZNF534, ZNF536, ZNF540, ZNF548, ZNF555, ZNF557, ZNF559, ZNF574, ZNF579, ZNF584,
ZNF585B, ZNF587, ZNF594, ZNF599, ZNF600, ZNF608, ZNF615, ZNF620, ZNF629, ZNF630, ZNF653, ZNF665, ZNF670, ZNF675, ZNF680, ZNF684, ZNF688, ZNF695, ZNF711, ZNF713, ZNF736, ZNF747, ZNF75D, ZNF76, ZNF772,
ZNF804B, ZNF831, ZNF835, ZNF839, ZNF84, ZNF85, ZNF850, ZNF852, ZNF880, ZNRF3, ZRANB3, ZSCAN18, ZSCAN5DP, ZSWIM8, ZUP1, ZXDA, ZYG11B, ZZEF1
